RP11-96H19.1
Homo sapiens, miEAA, NPInter mature

microRNAs (3):
hsa-miR-155-3p, hsa-miR-365a-3p, hsa-miR-365b-3p
